# autosomal dominant neurodevelopmental disorder with or without hyperkinetic movements and seizures

Organism: Caenorhabditis elegans
Source: Alliance of Genome Resources disease annotations
Evidence codes: IEA electronic annotation

An autosomal dominant intellectual developmental disorder characterized by profound developmental delay, severe intellectual disability with absent speech, muscular hypotonia, and a hyperkinetic movement disorder that has material basis in an autosomal dominant mutation of the GRIN1 gene on chromosome 9q34.3.

Associated genes (1):
- nmr-1 (LITAF domain-containing protein): implicated via orthology, IEA based on GRIN1 (Hsa)

Identifier: DOID:0070038
Synonyms: autosomal dominant intellectual developmental disorder 8; autosomal dominant mental retardation 8; autosomal dominant non-syndromic intellectual disability 8; GRIN1-related disorder; MRD8; NDHMSD
Parent terms: is a autosomal dominant intellectual developmental disorder
